Phenotype: Myotonia of the face
Species: Homo sapiens
Database: Human Phenotype Ontology gene annotations
Description: Slowed relaxation of muscles in the face.
Identifier: HP:0012900
Parent terms: is a Myotonia

Genes with this phenotype in their diseases (1):
- SCN4A (sodium voltage-gated channel alpha subunit 4): Paramyotonia congenita of Von Eulenburg (ORPHA:684, frequent); Myotonia fluctuans (ORPHA:99734, occasional)
